ANK1
Homo sapiens, miEAA, miRTarBase mature

microRNAs (46):
- hsa-miR-125b-2-3p
- hsa-miR-4802-5p
- hsa-miR-4665-5p
- hsa-miR-4709-3p
- hsa-miR-625-5p
- hsa-miR-874-5p
- hsa-miR-1247-3p
- hsa-miR-641
- hsa-miR-4534
- hsa-miR-6870-5p
- hsa-miR-7106-5p
- hsa-miR-5698
- hsa-miR-877-3p
- hsa-miR-6894-5p
- hsa-miR-6842-5p
- hsa-miR-3617-5p
- hsa-miR-4525
- hsa-miR-2392
- hsa-miR-206
- hsa-miR-7110-5p
- hsa-miR-8082
- hsa-miR-7111-5p
- hsa-miR-1-3p
- hsa-miR-1275
- hsa-miR-5010-5p
- hsa-miR-6851-5p
- hsa-miR-6747-5p
- hsa-miR-4635
- hsa-miR-3605-5p
- hsa-miR-4457
- hsa-miR-4723-5p
- hsa-miR-6825-5p
- hsa-miR-597-5p
- hsa-miR-202-3p
- hsa-miR-4684-5p
- hsa-miR-613
- hsa-miR-3689d
- hsa-miR-6840-5p
- hsa-miR-942-5p
- hsa-miR-1204
- hsa-miR-6752-5p
- hsa-miR-513b-5p
- hsa-miR-6732-5p
- hsa-miR-5587-3p
- hsa-miR-663b
- hsa-miR-376c-3p
